glycine oxidase activity
Mus musculus, Gene Ontology annotations

Catalysis of the reactions: (1) glycine + H2O + O2 = glyoxylate + NH4+ + H2O2; (2) D-alanine + H2O + O2 = pyruvate + NH4+ + H2O2; (3) sarcosine + H2O + O2 = glyoxylate + methylamine + H2O2; (4) N-ethylglycine + H2O + O2 = glyoxylate + ethylamine + H2O2.

Identifier: GO:0043799
Synonyms: glycine:oxygen oxidoreductase (deaminating)
Parent terms: is a D-amino-acid oxidase activity
Aspect: molecular function
Evidence codes: EXP inferred from experiment; IEA electronic annotation; ISO sequence orthology

Genes annotated directly (1):
- Dao (D-amino acid oxidase): enables, EXP PMID:1355365; EXP PMID:20567862; EXP PMID:20603179; EXP PMID:33484270; 2 more
